Gene list: Orf virus ORF132 vascular endothelial growth factor-like protein
Species: Homo sapiens
Database: Enrichr library Virus-Host PPI P-HIPSTer 2020
Set type: human proteins that interact, or are predicted to interact, with a virus or viral protein
Resource: http://phipster.org/

Genes (134):
ADAMTSL3, AGER, ALPK2, ALPK3, APP, ATM, B2M, BAG3, BRCA1, BTLA, BTNL10P, CD200R1L, CD244, CD300LG, CD4, CD47, CD7, CD8A, CEACAM16, CEACAM21, CGB1, CGB2, CLMP, CNTN2, CRTAM,
CXADR, EGFR, FCAMR, FGFR2, FGFRL1, FLT1, FN1, GPA33, GPHA2, GRB2, HAPLN4, HEPACAM, HLA-DMA, HMCN1, HMCN2, HSPA4, HSPA5, HSPA8, IGDCC3, IGFN1, IGSF10, IGSF22, IGSF8, IGSF9B, IL1R2,
IL1RAP, IL1RAPL2, KDR, LILRB2, LRFN3, LRFN4, LRIG1, LRIG2, LRIT2, LRRN3, LY9, MDGA1, MMP23A, MPZL3, MXRA5, MYBPC1, MYBPH, MYBPHL, MYLK, MYPN, NECTIN4, NEO1, NFASC, NPHS1, NRG1,
NRG2, OBSCN, OBSL1, OPCML, PALLD, PCK1, PDGFA, PDGFC, PDGFD, PDGFRA, PDGFRB, PFAS, PGF, PRTG, PSG1, PSG4, PSG7, PSPN, PTK7, PVR, PXDN, PXDNL, ROBO1, ROBO3, ROR2,
SDK2, SEMA3B, SEMA3G, SEMA4D, SFN, SIGLEC1, SIGLEC11, SLAMF6, SRC, STAT1, STAT3, SUMO1, TMIGD1, TREM2, TRGV3, TTN, TYRO3, UBC, VCAM1, VCP, VEGFA, VEGFB, VEGFC, VEGFD, VSIG10,
VWF, WFIKKN1, WFIKKN2, YWHAB, YWHAE, YWHAG, YWHAH, YWHAQ, YWHAZ
